Organism: Mus musculus
Source: miEAA, GO Annotations indirect mature

microRNAs (7):
- mmu-miR-26a-5p
- mmu-miR-30e-5p
- mmu-miR-146a-5p
- mmu-miR-1192
- mmu-miR-183-5p
- mmu-miR-19a-3p
- mmu-miR-495-3p

microRNA set: planar cell polarity pathway involved in cardiac right atrium morphogenesis (GO:0061349)
